Gene list: MAP1LC3A
Organism: Homo sapiens
Source: Harmonizome dataset Hub Proteins Protein-Protein Interactions
Set type: hub protein
Association: protein-hub protein associations from aggregated protein-protein interaction data
Measurement: association by data aggregation
microtubule-associated protein 1 light chain 3 alpha. MAP1A and MAP1B are microtubule-associated proteins which mediate the physical interactions between microtubules and components of the cytoskeleton. MAP1A and MAP1B each consist of a heavy chain subunit and multiple light chain subunits. The protein encoded by this gene is one of the light chain subunits and can associate with either MAP1A or MAP1B. Two transcript variants encoding different isoforms have been found for this gene. The expression of variant 1 is suppressed in many tumor cell lines, suggesting that may be involved in carcinogenesis. [provided by RefSeq, Feb 2012] (NCBI Entrez Gene Database, 84557)
Link: http://www.ncbi.nlm.nih.gov/gene/84557

Genes (381):
ACTA2, ACTB, ACTBL2, ADARB1, AGO1, AGO2, AGO3, AHCY, AIFM1, AKAP13, ALB, ALDH1B1, ALDH3A2, AMPD1, AP2A1, APOBEC3B, ASPH, ATG10, ATG3, ATG4A, ATG4B, ATG7, ATP1A1, ATP5F1A, ATP5F1B,
BAG4, BEND5, BUB3, C18orf32, C1QBP, CAD, CALCOCO2, CALU, CCT2, CCT4, CCT5, CCT6A, CCT7, CCT8, CFL1, CHTOP, CIZ1, CKB, CLINT1, CLTA, CLTC, CLTCL1, COPB1, COXFA4, CPSF6,
CSNK2A1, CSNK2A2, CSTB, CTPS1, CYP2C8, DAP3, DARS1, DAZAP1, DDX1, DDX17, DDX20, DDX3X, DDX5, DENND3, DHX15, DHX8, DHX9, DLAT, DLD, DNAJA1, DNAJC10, DNAJC7, DOCK7, DSP, DYNC1H1,
EEF1A1, EEF1A2, EEF1G, EEF2, EFTUD2, EIF5A, EIF5A2, ELAVL1, ENO1, ENO2, EPRS1, ERH, EWSR1, EXOSC2, F8, FASN, FBXW11, FLG2, FLNC, FOXK1, FOXK2, FUNDC1, FUS, FYCO1, GABARAP,
GABARAPL2, GAPDH, GART, GDI1, GFAP, GMDS, GMPS, GNAI3, GPSM1, GRB2, GRWD1, GSTP1, H2BC21, HACD3, HADHA, HADHB, HNRNPA0, HNRNPA1, HNRNPA2B1, HNRNPA3, HNRNPAB, HNRNPC, HNRNPCL1, HNRNPD, HNRNPDL,
HNRNPF, HNRNPH1, HNRNPH2, HNRNPH3, HNRNPK, HNRNPL, HNRNPM, HNRNPR, HNRNPU, HNRNPUL1, HNRNPUL2, HSP90AA1, HSP90AB1, HSP90AB2P, HSPA1A, HSPA1L, HSPA4, HSPA4L, HSPA5, HSPA6, HSPA7, HSPA8, HSPA9, HSPB1, HSPH1,
IGF2BP1, ILF2, ILF3, IQCB1, IQGAP2, IQSEC1, IRS4, KEAP1, KHDRBS1, KHSRP, KIF15, KLHL12, KPNA2, KRT1, KRT10, KRT13, KRT14, KRT2, KRT24, KRT27, KRT5, KRT71, KRT75, KRT9, KYAT3,
LGALS3BP, LLGL1, LRRC47, LTV1, MAP1A, MAP1B, MAP1LC3A, MAP1LC3B, MAP1S, MAP4, MAP7D1, MARS1, MAT2A, MATR3, MCCC2, MCM3, MDH2, MIF, MOV10, MRPS11, MRPS14, MRPS22, MSH6, MTAP, MTHFD1,
MTHFD1L, MYCBP2, MYO1B, NAP1L1, NBR1, NCOA5, NEDD4, NEK1, NEK9, NFKB1, NIPSNAP1, NIPSNAP2, NME1, NONO, NPM1, NSMAF, NUCLEOLIN, NUP214, OAT, PABPC1, PCMT1, PCNA, PDCD6, PDCD6IP, PDIA6,
PDXK, PEF1, PHGDH, PIAS4, PIK3C2A, PKM, PLOD1, PLOD3, POFUT2, PPA1, PPIA, PPP1CC, PRDX1, PRDX2, PRDX3, PRDX6, PRKACA, PRKAG2, PRKAR2A, PRKCI, PRKDC, PRPF38B, PRPF39, PRPF40A, PRPF6,
PSMB5, PTBP1, PUF60, PURA, RAB3GAP1, RAB3GAP2, RASSF1, RASSF5, RBBP6, RBM12B, RBM14, RBM15, RBM15B, RBM22, RBM3, RBMX, RBMXL2, RCBTB1, RCC2, RNPS1, RPL11, RPL13, RPL14, RPL18, RPL18A,
RPL21, RPL3, RPL31, RPL38, RPL4, RPL5, RPL6, RPL8, RPLP0, RPLP1, RPLP2, RPS13, RPS14, RPS16, RPS17, RPS2, RPS20, RPS27A, RPS3, RPS4X, RPS8, RPS9, RRP1, RTCB, RUVBL1,
RUVBL2, S100A9, SAFB, SAFB2, SAMHD1, SDHA, SEC23A, SEC24B, SEC61A1, SERBP1, SET, SF3A1, SF3B3, SFPQ, SLC25A13, SLC25A3, SLC25A5, SLC25A6, SMARCC2, SNCA, SNRNP200, SNRPC, SNRPD1, SNRPD3, SNRPE,
SNRPG, SPTAN1, SPTBN1, SQSTM1, SRP9, SRPX, SRRM2, SRRT, SRSF1, SRSF10, SRSF2, SRSF3, SRSF4, SRSF7, SRSF9, SSBP1, SSR4, STK3, STK4, STRBP, SYNCRIP, TAF15, TARDBP, TCP1, TECR,
TFG, THOC6, TIA1, TIAL1, TIMM50, TMEM160, TNRC6B, TP53INP2, TPR, TRA2A, TRAP1, TRIM21, TRIM28, TRIM41, TUBA1C, TUBA3C, TUBA4A, TUBB, TUBB1, TUBB2A, TUBB4B, TUFM, TXN, UBE2L3, VIM,
XRN2, YAE1, YLPM1, ZCCHC8, ZNF326, ZNF638
